Organism: Sus scrofa
Source: Gene Ontology annotations
Aspect: biological process
Evidence codes: IBA biological aspect of ancestor; IEA electronic annotation

Genes annotated directly (2):
- TECR (trans-2,3-enoyl-CoA reductase): involved in, IBA
- TECRL (trans-2,3-enoyl-CoA reductase like): involved in, IBA

Genes annotated directly: involved in, IEA (18):
- ACER3 (alkaline ceramidase 3)
- GAL3ST1 (galactose-3-O-sulfotransferase 1)
- CERS3 (ceramide synthase 3)
- SMPD3 (sphingomyelin phosphodiesterase 3)
- CERS6 (ceramide synthase 6)
- CERS5 (ceramide synthase 5)
- SMPD2 (sphingomyelin phosphodiesterase 2)
- ALOXE3 (arachidonate lipoxygenase 3)
- UGCG (UDP-glucose ceramide glucosyltransferase)
- ALOX12B (arachidonate 12-lipoxygenase, 12R type)
- SMPD5 (sphingomyelin phosphodiesterase 5)
- ACER2 (alkaline ceramidase 2)
- PSAP (prosaposin)
- CERS2 (ceramide synthase 2)
- ACER1 (alkaline ceramidase 1)
- PSAPL1 (prosaposin like 1)
- SPTSSB (serine palmitoyltransferase small subunit B)
- GBA1 (glucosylceramidase beta 1)

Further genes annotated to more specific terms (85):
- A0A8W4FF48
- A4GALT (alpha 1,4-galactosyltransferase)
- ABCA12 (ATP binding cassette subfamily A member 12)
- ABCA8 (ATP binding cassette subfamily A member 8)
- ASAH1 (N-acylsphingosine amidohydrolase 1)
- ASAH2 (N-acylsphingosine amidohydrolase 2)
- B3GALT1 (beta-1,3-galactosyltransferase 1)
- B3GALT2 (beta-1,3-galactosyltransferase 2)
- B3GALT4 (beta-1,3-galactosyltransferase 4)
- B3GNT5 (UDP-GlcNAc:betaGal beta-1,3-N-acetylglucosaminyltransferase 5)
- B4GALNT1 (beta-1,4-N-acetyl-galactosaminyltransferase 1)
- B4GALT3 (beta-1,4-galactosyltransferase 3)
- B4GALT5 (beta-1,4-galactosyltransferase 5)
- B4GALT6 (beta-1,4-galactosyltransferase 6)
- CERK (ceramide kinase)
- CERS4 (ceramide synthase 4)
- CERT1 (ceramide transporter 1)
- CLN6 (CLN6 transmembrane ER protein)
- CLN8 (CLN8 transmembrane ER and ERGIC protein)
- CYP4F22 (cytochrome P450 family 4 subfamily F member 22)
- DEGS1
- DEGS2
- ELOVL1 (ELOVL fatty acid elongase 1)
- ELOVL2 (ELOVL fatty acid elongase 2)
- ELOVL4 (ELOVL fatty acid elongase 4)
- ELOVL5 (ELOVL fatty acid elongase 5)
- ELOVL6 (ELOVL fatty acid elongase 6)
- ENPP7 (ectonucleotide pyrophosphatase/phosphodiesterase 7)
- FA2H (fatty acid 2-hydroxylase)
- FUT7 (fucosyltransferase 7)
- FUT9 (fucosyltransferase 9)
- GALC (galactosylceramidase)
- GBA2 (glucosylceramidase beta 2)
- GBA3 (glucosylceramidase beta 3)
- GDF1 (growth differentiation factor 1)
- GLA (galactosidase alpha)
- GLB1 (galactosidase beta 1)
- GM2A (ganglioside GM2 activator)
- HACD1 (3-hydroxyacyl-CoA dehydratase 1)
- HACD2 (3-hydroxyacyl-CoA dehydratase 2)
- HACD3 (3-hydroxyacyl-CoA dehydratase 3)
- HACD4 (3-hydroxyacyl-CoA dehydratase 4)
- HEXA (hexosaminidase subunit alpha)
- HEXB (hexosaminidase subunit beta)
- KDSR (3-ketodihydrosphingosine reductase)
- LOC397380 (beta-1,4-galactosyltransferase 4)
- NEU1 (neuraminidase 1)
- NEU2 (neuraminidase 2)
- NEU3 (neuraminidase 3)
- NEU4 (neuraminidase 4)
- ORMDL1
- ORMDL2
- ORMDL3
- OSBP (oxysterol binding protein)
- PLA2G15 (phospholipase A2 group XV)
- PLEKHA8 (pleckstrin homology domain containing A8)
- PLPP1 (phospholipid phosphatase 1)
- PLPP2 (phospholipid phosphatase 2)
- PLPP3 (phospholipid phosphatase 3)
- PNPLA1 (patatin like phospholipase domain containing 1)
- SAMD8 (sterile alpha motif domain containing 8)
- SGMS1 (sphingomyelin synthase 1)
- SGMS2 (sphingomyelin synthase 2)
- SGPL1 (sphingosine-1-phosphate lyase 1)
- SGPP1 (sphingosine-1-phosphate phosphatase 1)
- SGPP2 (sphingosine-1-phosphate phosphatase 2)
- SMPD1 (sphingomyelin phosphodiesterase 1)
- SMPDL3A (sphingomyelin phosphodiesterase acid like 3A)
- SMPDL3B (sphingomyelin phosphodiesterase acid like 3B)
- SPHK1 (sphingosine kinase 1)
- SPHK2 (sphingosine kinase 2)
- SPTLC1 (serine palmitoyltransferase long chain base subunit 1)
- SPTLC2 (serine palmitoyltransferase long chain base subunit 2)
- SPTLC3 (serine palmitoyltransferase long chain base subunit 3)
- SPTSSA (serine palmitoyltransferase small subunit A)
- ST3GAL1 (ST3 beta-galactoside alpha-2,3-sialyltransferase 1)
- ST3GAL2 (ST3 beta-galactoside alpha-2,3-sialyltransferase 2)
- ST6GALNAC3 (ST6 N-acetylgalactosaminide alpha-2,6-sialyltransferase 3)
- ST6GALNAC4 (ST6 N-acetylgalactosaminide alpha-2,6-sialyltransferase 4)
- ST6GALNAC5 (ST6 N-acetylgalactosaminide alpha-2,6-sialyltransferase 5)
- ST6GALNAC6 (ST6 N-acetylgalactosaminide alpha-2,6-sialyltransferase 6)
- ST8SIA4 (ST8 alpha-N-acetyl-neuraminide alpha-2,8-sialyltransferase 4)
- ST8SIA6 (ST8 alpha-N-acetyl-neuraminide alpha-2,8-sialyltransferase 6)
- TLCD3B (TLC domain containing 3B)
- VPS54 (VPS54 subunit of GARP complex)

GO term: sphingolipid metabolic process
The chemical reactions and pathways involving sphingolipids, any of a class of lipids containing the long-chain amine diol sphingosine or a closely related base (a sphingoid).
Identifier: GO:0006665
Synonyms: sphingolipid metabolism
Parent terms: is a lipid metabolic process
Child terms with annotated genes: sphinganine-1-phosphate metabolic process (1); ceramide metabolic process (76); sphingomyelin metabolic process (20); glycosphingolipid metabolic process (41); sphingolipid biosynthetic process (66); sphingolipid catabolic process (25); sphingoid metabolic process (20)
